microRNA set: mitochondrion (GO:0005739)
Species: Rattus norvegicus
Database: miEAA, GO Annotations mature

microRNAs (2):
rno-miR-181c-5p rno-miR-17-5p
